Organism: Nakaseomyces glabratus CBS 138
Source: Gene Ontology annotations
Aspect: molecular function
Evidence codes: IEA electronic annotation

Genes annotated directly (1):
- CAGL0C01287g: enables, IEA

GO term: voltage-gated monoatomic anion channel activity
Enables the transmembrane transfer of an anion by a voltage-gated channel. An anion is a negatively charged ion. A voltage-gated channel is a channel whose open state is dependent on the voltage across the membrane in which it is embedded.
Identifier: GO:0008308
Parent terms: is a voltage-gated monoatomic ion channel activity; is a monoatomic anion channel activity
